# Human papillomavirus 167 E1 (gene: E1)

Organism: Homo sapiens
Source: Enrichr library Virus-Host PPI P-HIPSTer 2020
Set type: human proteins that interact, or are predicted to interact, with a virus or viral protein
Resource: http://phipster.org/

Genes (21):
VCP, TRIM28, VCAM1, TERF2, GRB2, SQSTM1, RBL1, BRCA1, ELAVL1, TERF1, RBL2, STAT1, TARS1, APP, RB1, ATM, TK1, NPM1, TAP2, SRC, STAT3
